# Grosse syndrome

Organism: Homo sapiens
Source: Enrichr library Rare Diseases AutoRIF Gene Lists
Set type: genes associated with a disease
Resource: https://amp.pharm.mssm.edu/geneshot/

Genes (27):
ABO, BAD, CD4, CLDN1, DHX9, FAS, FGF8, H2AX, IQGAP1, LARS1, LAT2, LBR, MEN1, NF2, NISCH, POLR3A, PRKN, PSTPIP1, PSTPIP2, REN, SLC3A1, SLC7A5, SLC7A9, SRI, ST8SIA2,
TOR1A, WRN
